# hypoplastic nipples

Organism: Homo sapiens
Source: Harmonizome dataset HPO Gene-Disease Associations
Set type: phenotype
Association: gene-phenotype associations by mapping disease genes to disease phenotypes
Measurement: association by data aggregation

Underdevelopment of the nipple. (Human Phenotype Ontology, HP_0002557)

Genes (15):
ANTXR1 CHRNG EDA GNE IKBKG MEGF8 NIPBL PIGL PORCN RAB40AL SETBP1 TBX3 TP63 UBR1 WNT7A

Link: http://compbio.charite.de/hpoweb/showterm?id=HP:0002557
